Organism: Rattus norvegicus
Source: Reactome, Enrichment Map gene sets
Note: members projected from human orthologs

Genes (63):
- AC109542.1
- Braf (B-Raf proto-oncogene, serine/threonine kinase)
- Cbl (Cbl proto-oncogene)
- Fgf1 (fibroblast growth factor 1)
- Fgf10 (fibroblast growth factor 10)
- Fgf16 (fibroblast growth factor 16)
- Fgf17 (fibroblast growth factor 17)
- Fgf18 (fibroblast growth factor 18)
- Fgf2 (fibroblast growth factor 2)
- Fgf20 (fibroblast growth factor 20)
- Fgf22 (fibroblast growth factor 22)
- Fgf23 (fibroblast growth factor 23)
- Fgf3 (fibroblast growth factor 3)
- Fgf4 (fibroblast growth factor 4)
- Fgf5 (fibroblast growth factor 5)
- Fgf6 (fibroblast growth factor 6)
- Fgf7 (fibroblast growth factor 7)
- Fgf8 (fibroblast growth factor 8)
- Fgf9 (fibroblast growth factor 9)
- Fgfbp1 (fibroblast growth factor binding protein 1)
- Fgfbp3 (fibroblast growth factor binding protein 3)
- Fgfr2 (fibroblast growth factor receptor 2)
- Frs2 (fibroblast growth factor receptor substrate 2)
- Frs3 (fibroblast growth factor receptor substrate 3)
- Gab1 (GRB2-associated binding protein 1)
- Grb2 (growth factor receptor bound protein 2)
- Gtf2f1 (general transcription factor IIF subunit 1)
- Gtf2f2 (general transcription factor IIF subunit 2)
- Hnrnpa1 (heterogeneous nuclear ribonucleoprotein A1)
- Hras (HRas proto-oncogene, GTPase)
- Kras (KRAS proto-oncogene, GTPase)
- LOC120098305 (DNA-directed RNA polymerases I, II, and III subunit RPABC3-like)
- Mapk1 (mitogen activated protein kinase 1)
- Mapk3 (mitogen activated protein kinase 3)
- Mknk1 (MAPK interacting serine/threonine kinase 1)
- Ncbp1 (nuclear cap binding protein subunit 1)
- Ncbp2 (nuclear cap binding protein subunit 2)
- Nras (NRAS proto-oncogene, GTPase)
- Pik3ca (phosphatidylinositol-4,5-bisphosphate 3-kinase, catalytic subunit alpha)
- Pik3r1 (phosphoinositide-3-kinase regulatory subunit 1)
- Plcg1 (phospholipase C, gamma 1)
- Polr2a (RNA polymerase II subunit A)
- Polr2b (RNA polymerase II subunit B)
- Polr2c (RNA polymerase II subunit C)
- Polr2d (RNA polymerase II subunit D)
- Polr2e (RNA polymerase II, I and III subunit E)
- Polr2f (RNA polymerase II, I and III subunit F)
- Polr2g (RNA polymerase II subunit G)
- Polr2i (RNA polymerase II subunit I)
- Polr2j (RNA polymerase II subunit J)
- Ppp2ca (protein phosphatase 2 catalytic subunit alpha)
- Ppp2cb (protein phosphatase 2 catalytic subunit beta)
- Ppp2r1a (protein phosphatase 2 scaffold subunit A alpha)
- Ptbp1 (polypyrimidine tract binding protein 1)
- Ptpn11 (protein tyrosine phosphatase, non-receptor type 11)
- Rps27a (ribosomal protein S27a)
- Shc1 (SHC adaptor protein 1)
- Sos1 (SOS Ras/Rac guanine nucleotide exchange factor 1)
- Spry2 (sprouty RTK signaling antagonist 2)
- Src (SRC proto-oncogene, non-receptor tyrosine kinase)
- Ubb (ubiquitin B)
- Ubbl1 (ubiquitin B like 1)
- Ubc (ubiquitin C)

Pathway: Signaling by FGFR2
Identifier: R-RNO-5654738.1
